TBC1D4 (Homo sapiens): relations recorded in curated interaction databases

TBC1D4 interacts with ACTR2 (BioGRID) [PMID 35271311]; AHCY (IntAct) [PMID 28877994]; AKT1 (BioGRID) [PMID 11994271]; ANKRD27 (BioGRID) [PMID 35271311]; APBB2 (IntAct/BioGRID) [PMID 26186194, 28514442, 33961781]; ARL8B (BioGRID) [PMID 35271311]; AURKB (BioGRID) [PMID 23443559]; BAP1 (BioGRID) [PMID 35446349]; BTRC (BioGRID) [PMID 25332235, 25515538]; C6orf141 (BioGRID) [PMID 33961781]; CALM1 (BioGRID) [PMID 27173435, 33961781, 35271311]; CALM2 (IntAct/BioGRID) [PMID 27173435, 33961781, 35271311]; CALM3 (BioGRID) [PMID 27173435, 33961781, 35271311]; CAMK2G (BioGRID) [PMID 33961781]; CCNA2 (IntAct/BioGRID) [PMID 26186194, 28514442, 33961781]; CCNF (BioGRID) [PMID 33729478, 36114006]; CDC42 (IntAct) [PMID 21311754]; CDK5RAP2 (IntAct/HPRD) [PMID 12421765, 14681467]; CDKN1A (BioGRID) [PMID 23443559]; CEP57 (BioGRID) [PMID 23443559]; CEP72 (BioGRID) [PMID 23443559]; CFTR (IntAct) [PMID 36012204]; CHAMP1 (IntAct/BioGRID) [PMID 26496610]; COMMD1 (IntAct/BioGRID) [PMID 28514442]; CTDSP2 (IntAct/BioGRID) [PMID 26186194, 28514442, 33961781].
TBC1D4 interacts with CTDSPL (IntAct/BioGRID) [PMID 27880917]; CTTN (IntAct) [PMID 28877994]; CUL2 (IntAct/BioGRID) [PMID 21145461]; DDX56 (IntAct) [PMID 17353931]; DGCR6 (BioGRID) [PMID 33961781]; DHFR2 (BioGRID) [PMID 34079125]; DNAJC13 (BioGRID) [PMID 33961781]; DNPEP (BioGRID) [PMID 17353931]; DSC1 (BioGRID) [PMID 33961781]; EFTUD2 (BioGRID) [PMID 28515276]; EGLN3 (BioGRID) [PMID 26972000]; EIF4E3 (IntAct/BioGRID) [PMID 26186194, 28514442, 33961781]; ELFN2 (BioGRID) [PMID 33961781]; EMILIN1 (BioGRID) [PMID 33961781]; EP400 (IntAct/BioGRID/HPRD) [PMID 12421765]; FAM9B (BioGRID) [PMID 33961781]; FBXW11 (BioGRID) [PMID 25332235, 25515538]; FGF11 (BioGRID) [PMID 33961781]; FHIP2A (IntAct) [PMID 34882091]; FOXK1 (IntAct/BioGRID) [PMID 25609649, 33961781]; GSK3A (BioGRID) [PMID 27684187, 36779422]; GSK3B (BioGRID) [PMID 36779422]; H1-2 (IntAct/BioGRID) [PMID 30021884]; H2BC21 (IntAct/BioGRID) [PMID 30021884]; H2BC9 (IntAct/BioGRID) [PMID 30021884].
TBC1D4 interacts with H3-4 (IntAct/BioGRID) [PMID 30021884]; HDAC1 (BioGRID) [PMID 34709266]; HMGN2 (IntAct/BioGRID) [PMID 30021884]; HNRNPL (BioGRID) [PMID 28611215]; IQCF1 (IntAct/BioGRID) [PMID 28514442]; JUN (IntAct) [PMID 25609649]; KATNIP (IntAct) [PMID 12421765, 14681467]; KDM1A (BioGRID) [PMID 34709266]; KRT8 (BioGRID) [PMID 34079125]; LAMTOR5 (IntAct/BioGRID) [PMID 23414517]; LRRC40 (BioGRID) [PMID 33961781]; LRRC8E (IntAct/BioGRID) [PMID 28514442, 33961781]; MARK3 (BioGRID) [PMID 29089450]; MBOAT1 (IntAct/BioGRID) [PMID 26496610]; MIS12 (BioGRID) [PMID 35271311]; MPHOSPH8 (IntAct/BioGRID) [PMID 26496610]; MYC (BioGRID) [PMID 29467282]; MYF6 (IntAct/BioGRID) [PMID 28514442, 33961781]; NABP2 (BioGRID) [PMID 33961781]; NAPA (IntAct) [PMID 28877994]; NAPG (IntAct) [PMID 28877994]; NAV1 (IntAct) [PMID 12421765, 14681467]; NCF2 (IntAct/BioGRID) [PMID 28514442]; NDUFA8 (IntAct) [PMID 23455924]; NEU2 (BioGRID) [PMID 33961781].
TBC1D4 interacts with NFAT5 (IntAct/HPRD) [PMID 12421765, 14681467]; NFKBIA (BioGRID) [PMID 32912968]; NINL (BioGRID) [PMID 26485645]; NRBP1 (BioGRID) [PMID 33961781]; NTRK1 (BioGRID) [PMID 25921289]; PHF21A (BioGRID) [PMID 34709266]; PHGDH (IntAct) [PMID 28877994]; PIN1 (BioGRID) [PMID 16055720]; PLEKHA4 (BioGRID) [PMID 31091453]; PLEKHA7 (IntAct) [PMID 28877994]; POLD1 (BioGRID) [PMID 22863883]; PPP2CA (IntAct/BioGRID) [PMID 27880917]; PPP2CB (IntAct/BioGRID) [PMID 27880917]; PREB (HPRD) [PMID 12421765]; PRKN (BioGRID) [PMID 35256949, 35509820, 35987950]; RAB2B (IntAct/BioGRID) [PMID 28514442]; RBM12 (IntAct/BioGRID/HPRD) [PMID 12421765]; RECQL4 (BioGRID) [PMID 29229926]; RESF1 (IntAct/HPRD) [PMID 12421765, 14681467]; RNF123 (BioGRID) [PMID 29676528]; RNF4 (BioGRID) [PMID 29180619]; ROR1 (IntAct/BioGRID) [PMID 23153538]; RPL3 (BioGRID) [PMID 22863883]; RPN1 (IntAct) [PMID 28877994]; RPRD1B (IntAct) [PMID 28877994].
TBC1D4 interacts with RPS27A (BioGRID) [PMID 30021884]; RPSA (IntAct) [PMID 28877994]; RRBP1 (IntAct) [PMID 28877994]; RSPRY1 (IntAct) [PMID 28877994]; SAFB (IntAct) [PMID 28877994]; SDC4 (IntAct) [PMID 28877994]; SEC13 (IntAct) [PMID 28877994]; SEC23A (IntAct) [PMID 28877994]; SEC23B (IntAct) [PMID 28877994]; SEC24C (IntAct) [PMID 28877994]; SEH1L (IntAct) [PMID 28877994]; SEMA7A (IntAct) [PMID 28877994]; SEPHS1 (IntAct) [PMID 28877994]; SEPTIN2 (IntAct) [PMID 28877994]; SEPTIN7 (IntAct) [PMID 28877994]; SERPINH1 (IntAct) [PMID 28877994]; SET (IntAct) [PMID 28877994]; SETD1A (IntAct) [PMID 28877994]; SF1 (IntAct) [PMID 28877994]; SFN (IntAct/BioGRID) [PMID 36931259]; SFPQ (IntAct) [PMID 28877994]; SGF29 (IntAct) [PMID 28877994]; SGTA (IntAct) [PMID 28877994]; SH3GL1 (IntAct) [PMID 28877994]; SH3KBP1 (IntAct) [PMID 28877994].
TBC1D4 interacts with SHKBP1 (IntAct) [PMID 28877994]; SIPA1L3 (IntAct) [PMID 28877994]; SLBP (IntAct) [PMID 28877994]; SLC45A1 (BioGRID) [PMID 33961781]; SLX4 (IntAct) [PMID 19596235]; SMC4 (BioGRID) [PMID 22863883]; SMN1 (IntAct) [PMID 28877994]; SMN2 (IntAct) [PMID 28877994]; SMTN (IntAct) [PMID 28877994]; SNRNP70 (IntAct) [PMID 28877994]; SNW1 (IntAct) [PMID 28877994]; SNX9 (IntAct) [PMID 28877994]; SORBS1 (IntAct) [PMID 28877994]; SORBS2 (IntAct) [PMID 28877994]; SPINT1 (IntAct) [PMID 28877994]; SPTAN1 (IntAct) [PMID 28877994]; SPTBN1 (IntAct) [PMID 28877994]; SPX (BioGRID) [PMID 33961781]; SQSTM1 (IntAct) [PMID 28877994]; SRC (IntAct) [PMID 28877994]; SRRM2 (IntAct) [PMID 28877994]; SRRT (IntAct) [PMID 28877994]; SSR1 (IntAct) [PMID 28877994]; STIP1 (BioGRID) [PMID 33239621]; STOML2 (IntAct) [PMID 28877994].
TBC1D4 interacts with STON2 (IntAct) [PMID 28877994]; TASOR (IntAct/HPRD) [PMID 12421765, 14681467]; TAX1BP1 (BioGRID) [PMID 33545068]; TBC1D1 (BioGRID) [PMID 33961781]; TBC1D2 (BioGRID) [PMID 22863883]; TET2 (IntAct/BioGRID) [PMID 12421765]; TGOLN2 (BioGRID) [PMID 35696571]; TKT (IntAct/BioGRID) [PMID 28514442]; TLE3 (BioGRID) [PMID 22863883]; TMOD1 (IntAct/BioGRID) [PMID 26186194, 28514442, 33961781]; TMOD3 (IntAct/BioGRID) [PMID 28514442, 33961781]; TOLLIP (BioGRID) [PMID 33545068]; TOPBP1 (IntAct/HPRD) [PMID 12421765, 14681467]; TP53 (BioGRID) [PMID 23443559]; TP53INP1 (IntAct/BioGRID) [PMID 28514442, 33961781]; TRIM67 (BioGRID) [PMID 36215168]; TSEN2 (BioGRID) [PMID 22863883]; U2SURP (IntAct/BioGRID) [PMID 12421765]; UBA52 (IntAct/BioGRID) [PMID 30021884]; UBB (BioGRID) [PMID 30021884]; UBC (BioGRID) [PMID 30021884]; UBXN6 (BioGRID) [PMID 33961781]; UPP1 (BioGRID) [PMID 33961781]; VIRMA (BioGRID) [PMID 29507755]; VPS16 (BioGRID) [PMID 33961781].
TBC1D4 interacts with WDR77 (BioGRID) [PMID 22863883]; YWHAB (IntAct/BioGRID) [PMID 24255178, 28514442, 33961781, 35271311, 36931259]; YWHAE (IntAct/BioGRID) [PMID 17979178, 33961781, 35271311, 36931259]; YWHAG (IntAct/BioGRID/HPRD) [PMID 15324660, 28514442, 33961781, 35271311, 36931259]; YWHAH (IntAct/BioGRID) [PMID 17979178, 28514442, 33961781, 35271311, 36931259]; YWHAQ (IntAct/BioGRID) [PMID 23444366, 28514442, 33961781, 35271311, 36931259]; YWHAZ (IntAct/BioGRID) [PMID 15161933, 25266655, 25770209, 28514442, 33961781, 35271311 and 1 more]; ZMIZ1 (IntAct/HPRD) [PMID 12421765, 14681467]; ZNF414 (BioGRID) [PMID 33961781]; ZRANB1 (BioGRID) [PMID 35944360].